Addison's disease
Homo sapiens, Rat Genome Database disease ontology annotations

An adrenal cortical hypofunction that is characterized by insufficient steroid hormone production by the adrenal glands.

Identifier: DOID:13774
Synonyms: Addison disease; Addison disease, chronic adrenal insufficiency; Addisons disease; adrenal aplasia; adrenal hypoplasia; familial hypoadrenocorticism
Parent terms: is a adrenal cortical hypofunction; is a autoimmune disease; is a Adrenal Insufficiency
Child terms with annotated genes: MIRAGE Syndrome (1)
Evidence codes: EXP inferred from experiment; IAGP association of genotype and phenotype; IEA electronic annotation

Genes annotated directly (11):
- CIITA (class II major histocompatibility complex transactivator): EXP from CTD PMID:18593762; IAGP PMID:18593762
- CLEC16A (C-type lectin domain containing 16A): EXP from CTD PMID:18593762; IAGP PMID:18593762
- CYP11A1 (cytochrome P450 family 11 subfamily A member 1): IAGP from ClinVar PMID:15507506
- HLA-DQB1 (major histocompatibility complex, class II, DQ beta 1): IAGP PMID:12072047; IAGP PMID:20455895
- HLA-DRB1 (major histocompatibility complex, class II, DR beta 1): IAGP PMID:19858318; IAGP PMID:21816777
- IKZF1 (IKAROS family zinc finger 1): IAGP from ClinVar PMID:25741868
- LONP1 (lon peptidase 1, mitochondrial): IAGP from ClinVar PMID:25741868
- PTPN22 (protein tyrosine phosphatase non-receptor type 22): IAGP PMID:18301444
- SAMD9 (sterile alpha motif domain containing 9): IAGP from ClinVar PMID:25741868
- VDR (vitamin D receptor): IEA from GAD PMID:15118671
- WNT4 (Wnt family member 4): IAGP from ClinVar
